# Cytidine deaminases (CYDA)

Organism: Drosophila melanogaster
Source: FlyBase gene groups

Members (3):
- CG8353 (uncharacterized protein)
- CG8360 (uncharacterized protein)
- CG8349 (uncharacterized protein)

Identifier: FBgg0001332
Parent terms: subgroup of Deaminases (DEAM); subgroup of Carbon-nitrogen hydrolases of cyclic amidines (CNHCAN)
